regulation of cell adhesion mediated by integrin
Xenopus tropicalis, Gene Ontology annotations

Any process that modulates the frequency, rate, or extent of cell adhesion mediated by integrin.

Identifier: GO:0033628
Synonyms: regulation of cell adhesion mediated by integrin complex
Parent terms: is a regulation of cell adhesion
Regulates: regulates cell adhesion mediated by integrin
Child terms with annotated genes: negative regulation of cell adhesion mediated by integrin (1); positive regulation of cell adhesion mediated by integrin (2); regulation of cell-cell adhesion mediated by integrin (2)
Aspect: biological process
Evidence codes: IBA biological aspect of ancestor

Genes annotated directly (1):
- tesc (tescalcin): involved in, IBA

Further genes annotated to more specific terms (4):
fermt3, nexmif, podxl, syk
